Organism: Homo sapiens
Source: Harmonizome dataset DISEASES Text-mining Gene-Disease Association Evidence Scores
Set type: disease
Association: gene-disease associations from automated text-mining of biomedical literature
Measurement: association by text-mining

Genes (19):
ENO2, PPY, KRT7, KRT5, HSD11B2, PYY, LYZ, SYP, PDYN, NTS, KRT19, GRP, CALCA, GCG, CCK, NPY, B3GAT1, CHGA, POMC

Set: sensory organ benign neoplasm
A nervous system benign neoplasm that is located_in a sensory organ. (Human Disease Ontology, DOID_0060096)
